chromosome 3q29 microdeletion syndrome
Xenopus tropicalis, Alliance of Genome Resources disease annotations

A chromosomal deletion syndrome that has material basis in deletion of the chromosome 3q29 region.

Identifier: DOID:0060419
Synonyms: 3q29 recurrent deletion; 3q subtelomere deletion syndrome; 3qter deletion; microdeletion 3q29 syndrome
Parent terms: is a chromosomal deletion syndrome; is a intellectual disability; is a Developmental Disabilities
Evidence codes: IEA electronic annotation

Associated genes (17):
- bdh1a (3-hydroxybutyrate dehydrogenase, type 1 A): implicated via orthology, IEA based on CG8888 (Dme)
- dlg1 (discs, large homolog 1): implicated via orthology, IEA based on dlg1 (Dme)
- dlg2 (discs large homolog 2): implicated via orthology, IEA based on dlg1 (Dme)
- dlg3 (discs, large homolog 3): implicated via orthology, IEA based on dlg1 (Dme)
- dlg4 (discs, large homolog 4): implicated via orthology, IEA based on dlg1 (Dme)
- fbxo45 (F-box protein 45): implicated via orthology, IEA based on Fsn (Dme)
- LOC100498066 (retinol dehydrogenase 7): implicated via orthology, IEA based on CG8888 (Dme)
- meltf (melanotransferrin): implicated via orthology, IEA based on Tsf2 (Dme)
- ncbp2 (nuclear cap binding protein subunit 2): implicated via orthology, IEA based on Cbp20 (Dme)
- rdh16.2 (retinol dehydrogenase 16 gene 2): implicated via orthology, IEA based on CG8888 (Dme)
- rdh16.3 (retinol dehydrogenase 16 gene 3): implicated via orthology, IEA based on CG8888 (Dme)
- rdh5 (retinol dehydrogenase 5): implicated via orthology, IEA based on CG8888 (Dme)
- slc51a (solute carrier family 51 member A): implicated via orthology, IEA based on CG6836 (Dme)
- slc51al (solute carrier family 51 subunit alpha like): implicated via orthology, IEA based on CG6836 (Dme)
- sxph (saxiphilin): implicated via orthology, IEA based on Tsf2 (Dme)
- tf (transferrin): implicated via orthology, IEA based on Tsf2 (Dme)
- XB5957220 (uncharacterized XB5957220): implicated via orthology, IEA based on CG8888 (Dme)
